Gene list: Uvula (IX), molecular layer
Species: Mus musculus
Database: Enrichr library Allen Brain Atlas
Set type: genes expressed above or below the brain average in a brain structure
Resource: http://www.brain-map.org/

Up-regulated or higher (301):
A2m, Aass, Abca12, Abcd3, Ablim1, Acot2, Adamts16, Adap2, Add3, Aff1, Agpat2, Ahctf1, Aldoc, Als2, Dao, Aph1b, Apoa5, Appl2, Aqp4, Aqp5, Arap1, Arhgap31, Arhgap5, Arhgef26, Arhgef37,
Asb2, Asph, Astn2, Atp2a3, B3galnt2, B3gnt5, Bhmt2, Btg1, C11ORF88, C12ORF29, C12ORF56, C1ORF146, C20ORF141, C3ORF58, Ca7, Calhm2, Card6, Casp8ap2, Casq2, Casr, Catsper1, Cbln1, Cbln3, Ccl11, Ccl25,
Cdc42ep4, Cdh15, Cdh5, Cdk1, Cep120, Cep295nl, Cep76, Cfd, Chd7, Chn2, Chrnb1, CLCA4, Cldn4, Cltrn, Cnksr3, Col4a5, Col8a1, Corin, Coro2b, Creg1, Cryba4, Cxcl14, Cxcr1, Cytip, Cyth3,
Dact1, Dcdc5, Dcn, Dipk1c, Dll4, Dock11, Dusp10, Emp1, En2, Eomes, Exph5, Fam107a, Fam107b, Fam117a, Fem1c, Fgd3, Fgf7, Fgfr4, Fmo4, Foxk2, Foxp4, Frem1, Fzd4, Gabrr2, Gbp2,
Gdf10, Gfra3, Gjd4, Gm2a, Gng13, Gpr180, Gpr37l1, Gpr63, Gprc5c, Grid2, Grin2c, Grm1, Grm4, Hbegf, Hcn4, Hdac10, Hepacam, Hes3, Hif3a, Hipk2, Homer3, Hopx, Hpcal1, Hsd11b1, Hspa14,
Htr1b, Htr5a, Hunk, Dap, Icmt, Igfbp3, Il16, Ints11, Iqcf5, Irx4, Itga11, Itga3, Itpripl2, Jup, Kctd12, KIAA1377, KIAA2026, Kif18b, Kit, Kitl, Kl, Klk4, Krt84, Lcat, Nrl,
Lcorl, Lfng, Lgi4, Lgr4, Lhx1, LOC100505767, LOC100507656, Lrig1, Lrp10, Ltbp2, Ly6g5b, Mapk1ip1l, Metrn, Mfrp, Mmp24, Mmut, Mos, Mpeg1, Mrpl9, Mtnr1b, Mto1, Mtus1, Mybpc1, Nat8b-ps, Neurod1,
Nid1, Nkain4, Nmral1, Npff, Ntn1, Nwd1, Ogg1, Or10c1, Id3, OR1S1, Or4k1, Otx2, Paqr6, Pax6, Pcdhgc3, Pcolce, Pcp2, Pcsk4, Pcsk6, Pdcl, Pde1c, Pde5a, Pfas, Pgpep1l, Phactr2,
Phc2, Pigg, Pikfyve, Pkd2l2, Pkp3, Plcb3, Plekhg2, Plin2, Plk5, Pltp, Plxdc1, Polr3k, Ppard, Prdm16, Prex2, Prkcd, Prom1, Prpf38b, Prss57, Psd2, Ptar1, Ptch1, Ptpn13, Ptprm, Ptprr,
Ptprz1, Rasa4, Rdh11, Reg3g, Reln, Rgs5, Rnf135, Rnf19b, Rnft1, Rnh1, Rora, Runx3, S1pr1, S1pr3, Sdr42e1, Selenon, Serpinh1, Sfxn5, Slc1a6, Slc20a2, Slc22a4, Slc24a4, Slc25a18, Slc35c1, Slc35d1,
Slc35f2, Slc38a5, Slc41a3, Slc4a4, Slc67a1, Slc67a2, Slc7a11, Slc9a3, Sned1, Snrk, Spag5, Stap2, Stk17b, Stk36, Strn3, Syne2, Taar9, Tbc1d4, Tex11, Tex261, Tfcp2l1, Them4, Timp4, Tjp2, Tlr7,
Tmem225, Tmem239, Tnc, Tnip3, Tns3, Tpp2, Traf3ip2, Trpc3, Ttll5, Uap1l1, Vim, VN1R4, Wfdc5, Wif1, Wiz, Wnt3, Wt1, Xpo5, Zbtb42, Zfp182, Zfp516, Zfp865, Zic1, Zic2, Zic3,
ZNF799

Down-regulated or lower (300):
4833439L19Rik, 6430548M08Rik, Abhd14b, Acp2, ACSM2A, Actl6b, Add2, Agpat4, Ahsa1, Akap10, Amacr, Amfr, Anapc4, Ankrd10, Ankrd11, Ankrd46, Appbp2, Arhgap24, Arhgef1, Arl5a, Armc5, Armcx1, Armcx2, Arpc1a, Arr3,
Aspdh, Asphd2, Atcay, Atg13, Rad54l, Avpi1, B3galnt1, B4galt6, Bcl2l2, Bin1, Bnip2, Brd8, Brox, C10ORF35, C12ORF10, C1ORF123, C5ORF30, Cacna1h, Carhsp1, Cbr1, Ccdc22, Cd247, Cdc42ep2, Cer1, Chga,
Chrm2, Clta, Cmas, Cnot10, Cntnap2, Cog2, Comt, Copb1, Cox7a2, Cox7a2l, Csnk1e, Ddhd1, Ddi2, Dhrs11, Dhx30, Dap3, Dnajc13, Dnajc21, Dnajc8, Dok3, Drc3, Dus1l, Dusp19, Dusp26, Dync1li1,
Ect2, Eef1g, Eid3, Eif3b, Eif3m, Eipr1, Enah, Epm2aip1, Erlin1, Esco1, Exosc2, Exosc7, Fam110a, Fam20b, Fam98c, Farp2, Fbxo32, Fbxo45, Fermt1, Fgf1, Fgf3, Fkbp3, Frat1, Fto, Gabra3,
Gabrb3, Gal3st1, Get3, Gga2, Ggt7, Git1, Gle1, Gnb1, Gnpat, Gramd1a, Grin2b, Guk1, H2az1, Habp4, Hbs1l, Hectd2, Herc2, Hgsnat, Hirip3, Hk1, Hnrnpd, Hook2, Hsd17b13, Hsd17b4, Idnk,
Ids, Isca1, Kdm4b, KIAA0020, KIAA0895, Lemd2, Lime1, Lingo1, Litaf, Lmbr1, Lmbrd1, Lmna, Lrrc7, Lsm14a, Lyrm2, Mageb16, Med6, Memo1, Mettl8, Mical2, Mllt11, Mns1, Mgat1, Pfn2, Mrpl1,
Mrpl12, Mrpl36, Mtif2, Mtmr6, Myh11, Myh4, N4bp2l1, N4bp2l2, Naca, Nars2, Nat8l, Ndufb9, Nfx1, Nle1, Nol12, Nol3, Nol6, Nono, Nsun2, Nudc, Nudt2, Nudt9, Nxt1, Pafah1b2, Pak3,
Pank1, Parp8, Pcdh10, Pfdn5, Phf12, Phf14, Phf23, Phka2, Phlda1, Pkn1, Pla2g15, Pld3, Pllp, Plscr3, Pnoc, Pole3, Ppfia3, Ppm1a, Prkrip1, Prpf19, Prr12, Pus10, Rab17, Rab24, Rab27b,
Rabepk, Rabif, Ralyl, Rasgrf2, Rbck1, Rcc1, Rdh16, Reep3, Resp18, Rexo2, Rhbdd2, Rin2, Riok2, Rnasek, Rnf180, Rnf2, Robo1, Rpl11, Rpl13a, Rpl23, Rpl24, Rpl27a, Rpl35, Rpl35a, Rpl37a,
Rpl5, Rpl8, Rps15, Rps21, Rps23, Rps24, Rps3, Rps8, Rrp7a, Rrs1, Rsph4a, Rsrc1, Sar1a, Sart3, Sav1, Scly, Sfxn2, Sgsm1, Sgsm2, Sh3glb2, Sirt3, Skp1, Slc15a2, Slc1a1, Slc25a12,
Slc9a1, Smpd4, Snrnp70, Spp2, Ssh3, Stambp, Stmn1, Stmn4, Sugp2, Sult4a1, Sumo1, Swi5, Syn1, Tagap, Tars1, Tbc1d10b, Tbc1d13, Tbc1d14, Thap4, Thoc3, Tmbim6, Tmem179, Tox3, Trappc6b, Trex1,
Tro, Tsc22d1, Tspan10, Tuba1b, Tubb2a, Tubg2, Tubgcp3, Txndc12, Txndc5, Ube2h, Ugp2, Usp21, Vill, Vps37c, Vsnl1, Vstm2b, Vti1b, Wdr47, Wnt9a, Xpo1, Yipf4, Yme1l1, Zfp366, Zfp410, Zfyve1
